Organism: Homo sapiens
Source: Harmonizome dataset HMDB Metabolites of Enzymes
Set type: metabolite
Association: protein-metabolite associations by manual literature curation
Measurement: association by literature curation

Genes (34):
LIPA, PNLIP, PNLIPRP1, APOE, CEL, SLC27A1, APOA1, CETP, CPT2, DGAT1, LIPF, CPT1B, PNPLA3, MOGAT3, PNLIPRP2, APOA4, CD36, LIPC, PLB1, APOC3, MOGAT2, APOA5, PNPLA4, APOB, LIPE,
DGAT2, P4HB, LIPG, MOGAT1, CES1, CPT1A, MTTP, MGLL, LPL

Gene set: TG(20:2n6/18:3(6Z,9Z,12Z)/18:4(6Z,9Z,12Z,15Z))
Link: http://www.hmdb.ca/metabolites/HMDB53479
